Organism: Homo sapiens
Source: Enrichr library Rummagene signatures
Set type: gene sets mined from supplementary tables of open-access papers
Resource: https://rummagene.com/

Labelled up (930):
ATR, MYOC, PRKCQ, PPP1R3F, LGALS4, DIRAS2, DHCR7, COX6B1, ACOX3, RAPGEF1, KLK6, HNRNPC, EBF3, TIMM44, FBRSL1, TSGA10, SLC2A4, RASGRP3, RFLNB, TRIM36, SULF1, MCTP1, POLR3F, TSBP1, HMGCS1,
KCNA6, GADD45A, PTN, WNT10B, RBM28, DYNLL1, MATN2, FADS1, SFXN2, PLA2G3, SMYD3, TMEM254, HNRNPA1L3, PCGF2, GLDC, AGPAT4, DPYSL2, COL11A2, NFX1, SPEF1, CHD2, IGSF1, DLK2, PLD3, PLCE1,
WDR6, TUBA4A, XPC, PRR5L, COL15A1, S1PR5, VMP1, TJAP1, COQ8A, ZMAT3, GAMT, SIRT6, GALNT14, ZNF414, GPSM1, ZRANB1, CAP2, RASGRF1, SLC9D1, TBKBP1, TNNC1, UGP2, IGFBP6, DNAJA4, ZBTB49,
BSG, HR, HSPG2, STAG1, CCDC184, MFGE8, TUFM, SAT1, EPHA10, TTC9B, PLA2G7, ACSBG1, GOLGA7B, ZNF436, HCFC1R1, TEAD3, NANOS2, LRRC75A, INF2, MYH9, RRP12, PHKA2, ARIH2, CENPF, C4B_2,
AGPAT5, JAM2, MKRN3, RPS6KA5, THRSP, SMAD7, TMEM68, SCLY, MLLT10, TRAF7, PKIA, PTBP2, ATP6V0A2, LRRCC1, MOG, NUP93, TMBIM1, FPGS, REPIN1, REEP5, RSPH10B2, RPH3A, HIRA, PIAS3, GPRASP2,
UBE2G2, STAC2, VPS11, PLIN3, EDN3, TAF9, ELOVL5, EIF2AK2, RBM34, GMFB, CAPN1, NUDT16L1, SYNJ2BP, KCNK1, FKBP4, ARHGAP6, PLP1, VSIG2, CWC27, FA2H, S1PR1, EGR4, MED12, SLC20A2, MATN1,
ADCY2, KCNJ10, TM6SF2, NSDHL, NID1, ERICH3, CHST3, IGFBP3, SAMD14, OTOA, SULT1A1, PABPN1, REPS1, SPACA6, RANGAP1, AMY2B, CXXC5, ARHGAP21, SULT1A2, CREB3L2, LSM11, ABCA8, MKI67, SGIP1, TMF1,
AQP4, MTF2, HEYL, WASH2P, C4B, CHST2, DDX50, DUSP3, CRHR1, SEH1L, LYNX1, CYCS, ATOSA, IGFBP2, TEN1, LDHA, CNTNAP1, OPN3, STK32C, CD82, DLG5, TUBA1B, SERINC2, HMGCR, AMY1A,
C3AR1, TSC22D3, PLEKHA5, ITGA1, TSPYL2, POLR2A, CYB5R4, FOSL2, RIOK1, SGMS2, PCDHA9, DAD1, SLC45A3, PHC1, TGFBR3L, ATOH7, YWHAH, SREBF2, TLK2, REV3L, LGI2, RNF122, GLI1, PHYHD1, ABHD12B,
TET2, PAMR1, IRAK1, MED12L, CACNA1B, CHCHD10, ENO3, SLC26A8, SLC7A6, PPID, BRME1, WDR90, CCL27, ARFIP2, ELOVL6, IGFBP7, COL9A3, SCN2B, PLA2G4E, MAP7, NEFM, GRM2, PLEKHA1, HOMER1, CPNE9,
RANBP17, KLHL4, CIDEB, TIE1, ATP11B, CNTN2, SF3B1, MIIP, HMGCS2, NOTUM, ADAM8, STARD4, STEAP3, ARRDC1, UROS, KGD4, TMEM33, SLK, SLC6A6, RBAK, ESPL1, LZTR1, MPLKIP, AGPAT1, LIPA,
HS3ST2, COL26A1, KLHDC7A, ARL4D, TMEM278, QDPR, PMS2, CARF, ADGRL2, TFAP2B, IMPDH1, RGCC, ZBTB22, DDX17, OSBPL1A, ADAM19, EMC10, KCNT1, BLM, ADAMTS18, CHFR, TMEM151B, MAGT1, TBC1D19, OCRL,
PAQR4, SGPP2, KLHDC9, THAP3, PLAA, SLC46A1, GPR37L1, DNAJB2, SYN1, SCN4B, ANKHD1-EIF4EBP3, EFNB2, DHRS11, SHANK2, MRPL24, MFSD11, GPR17, MAP6D1, AP1G2, EEF2K, CPNE7, CKMT1B, CHDH, ADAMTS3, GREB1L,
BRPF3, GABRR2, MTRR, RBM11, RLF, HYOU1, TSG101, LMAN2L, SPR, NDUFS8, FCGRT, WASH3P, VGLL4, TARBP2, TRO, ATG4A, MORN1, ATP5F1EP2, CCDC167, NAP1L5, RGS4, ALDH6A1, RNF207, TSPAN15, GALNT16,
ETNPPL, SLC22A8, GARNL3, BGN, TBC1D2, PLEKHO1, GPKOW, UFM1, SLC6A9, THBS4, ITGA10, CDK18, COBL, GJA1, ANKRD11, FGGY, PLOD1, KDSR, TCAP, CLIP4, TANGO2, NCKAP5, DCST1, ATP13A4, ME1,
KIAA2012, KDM3A, ANXA3, CCND1, SDAD1, CX3CL1, HSPA8, ITIH2, LRRC55, LAMTOR5, KCNG1, USHBP1, MYO1D, ZFP28, EPC2, CALCOCO1, LAMP5, SLC29A4, DNASE1L2, SREBF1, TPPP, GRK3, TSPAN11, OLIG1, NPR1,
ENPP6, ST6GALNAC4, AKT2, PNPT1, SETD5, HNRNPA1L2, CSF2RA, PLD1, DNAJC24, CWC22, IPO9, GPD2, DNAH14, INSC, TMEM82, PLXNB3, KSR1, HRK, SLC44A2, ZNF365, ADCYAP1, PCDHA7, HMGB3, DMTN, KNSTRN,
SLC30A2, KRT80, CFAP46, TSPAN7, SARDH, ARMCX5, METTL16, GPR137C, MMP14, DCST2, ADCYAP1R1, SQLE, FKTN, NREP, CAD, SNAPC4, SLC12A9, FAM78A, BAG1, WASHC1, MYH7, LIN54, ATF5, ACAA1, LY6E,
NIN, ACE, EMCN, CHRDL1, RPE, EEF1G, SUMO3, FBXO38, CYP51A1, MORC2, KCNC1, HSDL2, CTDSPL, ADRB1, ELAC1, CERT1, DHTKD1, CFP, KLHL40, ACRBP, PPP1R2, LAS1L, CCSAP, RFTN1, CHID1,
GCFC2, LPAR1, WASH6P, USP48, FAM20A, TESC, SOD3, PDIA6, LCT, CLDN14, RGS16, KLF13, RNF170, KCNK13, CHN2, TMEM165, STX3, PHB1, BRD8, DCTN3, DICER1, MT3, TFR2, ZNF687, SRF,
MMD, FAAP100, CRIM1, TBP, TOX3, ZNF280C, RASGEF1A, MPV17, ZNF316, NFYB, MMP15, SLC22A23, FN3K, TF, PCP4, KCNG4, GRB10, FNDC5, BICD2, TUBB2B, RAB7B, GUF1, MYH14, NT5C3B, A2M,
SLC15A3, SFXN5, SLC37A1, FBXL20, HNRNPR, TMA16, THRA, GMIP, DOCK6, BCAP31, PEG3, ZRANB2, CCNB2, HNRNPCL1, ARPP19, GLTP, THPO, MKKS, DYRK1A, SERPINA3, ATP5MF, XBP1, SULT1A4, DPP9, RMND1,
DHCR24, TRAPPC13, PVALB, GNA12, MYOM1, PHF14, NUMB, CRELD1, CLDN11, BCLAF1, EHMT2, TUBB3, MRPS25, NUP188, SLC44A5, EML2, ITGAD, CCDC13, CPEB3, APBB3, PCSK1, OPTN, CBX7, GABRD, DIS3,
NKX2-2, PDIA3, TST, RALGAPA1, CCDC183, WFIKKN2, TRIP12, NAA11, ACTR8, ICAM1, ACTA2, MAU2, KLF2, MMD2, GOLGA4, FGFBP1, MBTPS1, TSC1, PIP5K1A, CAMKK2, SPATA7, TREML2, EIF2AK4, ITGB4, BBS5,
MOBP, MALT1, TNIP2, ZKSCAN2, NRGN, HAUS4, DNAJC15, SETD7, NCAPD3, UBR3, EPB41L4B, ETS2, POU6F1, MTMR3, KAT6B, SLC13A3, NEFL, EIF4B, FLNB, HTR2C, UGT1A6, CA10, ZNF483, CDC42EP2, PACS2,
DEAF1, DCBLD1, ARGLU1, PGK1, GOLGA7, VRK1, LINC02210-CRHR1, SLC24A4, PANX2, SLC7A14, ENO1, SCD, DHRS7B, SEC16A, ELN, OPHN1, AMY1C, OLFML3, EPHX2, IER5, SH3BP1, GCNT4, MBOAT1, HNRNPCL2, MAP1LC3A,
OTUB2, SCAP, ARMC9, SZT2, TMEM50B, RASGRP2, LDB1, URI1, GSN, LDLR, MLEC, METRN, CCDC124, RPRD2, CCL25, NEFH, MCOLN1, LIME1, ANGPTL2, ARHGEF28, RGS5, XPO6, RAB3GAP2, RNPC3, PDLIM1,
CD9, TRAFD1, RLBP1, HEXA, CHRD, ACR, CARM1, TALDO1, ARMCX5-GPRASP2, CRACDL, ARID4B, MT-ATP6, CRYBG3, MED15, ANKHD1, MAG, ATP5F1D, SCG2, COX19, COX5A, PTGDS, LENG8, DESI1, NRSN1, MVD,
RAMP3, LIX1, GPT, ATP6V0B, COL4A2, SPARC, ANXA5, SULT1A3, ANKRD16, TPPP3, GAL3ST1, TBC1D15, SEMA7A, NDST1, EFHD2, FN1, ZGRF1, ADAMTSL4, FGFR3, ABCA5, TPT1P8, PEPD, PRRC1, JADE1, SLC35B3,
CORO7, PPP1R2B, DTD2, FDFT1, NCAN, AGMO, MAMLD1, ZNF395, JOSD2, SERPINH1, SUN1, NPNT, UVSSA, NDUFA1, GPR3, ARHGDIG, RAD18, TP53INP2, CNP, TSPAN12, ARHGEF10L, ZC3H11A, PCM1, IQCB1, DDC,
TMEM64, ECHDC1, CNOT1, MIEN1, TOP2B, YLPM1, GJC2, CPEB1, MYO6, CRYAB, SYNGR3, IRF7, LYNX1-SLURP2, AMY1B, SUSD5, ZC3H11B, MSH3, CKMT1A, CPAP, IDH2, AS3MT, TNFRSF25, MICAL2, LIMS2, ZNF512B,
KLHL7, TSHZ1, TUBA1A, ZNF777, CMTM5, CD200, BCAS1, SCN3A, CLIC4, ANXA6, ITM2A, MYL4, NOD1, MRNIP, IL17RA, PRDX6, BTG3, SLC25A16, BMP1, PRPF39, TSPAN17, BTBD17, IGFBP4, HNRNPA1, UGT8,
IGFBP5, S100B, EML1, SEMA4D, DHRS1, TXNL4A, TAPT1, HOPX, ABCB9, RSPH10B, ALDH1A1, CAT, SHKBP1, WASH4P, CCK, EFCC1, CDK5RAP3, PIGQ, ATRNL1, PDZD2, RPS6KB1, SCN10A, ATP5F1E, COL24A1, LCAT,
RPEL1, TAF1D, SHISA4, ILF3, GPR37, CSTF2, PAN3, PEX6, CDK5R2, TOMM34, CCAR1, HAPLN4, KMT2E, ZNF462, SAFB, FABP7, SLC36A4, CLCC1, HEATR1, ROBO3, ACOT7, NSD1, LCN2, TRUB1, MAPK11,
LIN7B, HNRNPCL4, GATM, GJB1, GIPR, COA6, ST18, YIPF3, CCBE1, SRSF11, STX17, PPP1R2P1, RELT, ZFAND4, MAP3K9, ARHGEF1, CA4, PAQR7, FMNL1, AMY2A, TUBB4B, RBM3, OVGP1, MOB3B, PLK2,
VTI1B, CNMD, CDC25B, RGS6, SH3BGRL3, EDC4, XRN1, CEP164, PADI2, ORAI2, SLC9A5, CIRBP, MYL9, SUV39H1, BBLN, NR4A2, TOMM40L, STMN1, PLCXD2, DOK3, EMP2, INA, CACNA1H, EEF1AKMT1, LUC7L3,
PLTP, FAM43A, ADAMTS8, MMP17, HTR3A, SELPLG, NAV1, SAT2, EPHB1, NPHP3, CA11, SLC7A10, ENPP2, CHORDC1, PPARD, ASAP1, TPT1, DNAH9, C4A, MRPL36, PITPNM1, REV1, KMT5C, NTSR2, BTF3L4,
BRF1, ARHGAP17, COL5A3, IGSF9B, TUBB4A

Gene list: PMC8477010-Table 2.XLSX-Mem-KW-Supplementary Table 2 Lists Of Up- And Downregulated DEGs In Veh-K W Mem-K W KO-M V WT-M V Transcripts
Study: PMC8477010
